# developmental and epileptic encephalopathy 100

Organism: Homo sapiens
Source: Rat Genome Database disease ontology annotations
Evidence codes: IAGP association of genotype and phenotype

A developmental and epileptic encephalopathy characterized by onset of variable types of seizures in the first months or years of life preceded by global developmental delay that has material basis in heterozygous mutation in the FBXO28 gene on chromosome 1q42.

Genes annotated directly (1):
- FBXO28 (F-box protein 28): IAGP from ClinVar; IAGP from OMIM; IAGP from ClinVar PMID:25356899; 1 more

Identifier: DOID:0070386
Synonyms: DEE100; early infantile epileptic encephalopathy 100; FBXO28-RELATED CONDITION
Parent terms: is a autosomal dominant disease; is a developmental and epileptic encephalopathy
